Organism: Homo sapiens
Source: Human Phenotype Ontology gene annotations

Genes with this phenotype in their diseases (1):
- FECH: protoporphyria, erythropoietic, 1 (OMIM:177000)

Phenotype: Low tissue ferrochelatase activity
Concentration or activity of Ferrochelatase (FECH; EC 4.99.1.1) below the lower limit of normal. FECH enzyme can be measured in multiple tissues including leukocytes and cultured fibroblasts. FECH is the terminal enzyme of the heme biosynthetic pathway, and catalyzes the insertion of iron into protoporphyrin to form heme.
Identifier: HP:6000697
Parent terms: is a Abnormal tissue enzyme concentration or activity
